Organism: Homo sapiens
Source: Harmonizome dataset Reactome Pathways 2014
Set type: pathway

Genes (13):
- SERPINE2 (serpin family E member 2)
- PLAU (plasminogen activator, urokinase)
- S100A10 (S100 calcium binding protein A10)
- PLAUR (plasminogen activator, urokinase receptor)
- PLG (plasminogen)
- HRG (histidine rich glycoprotein)
- SERPINF2 (serpin family F member 2)
- PLAT (plasminogen activator, tissue type)
- SERPINB8 (serpin family B member 8)
- SERPINB6 (serpin family B member 6)
- SERPINE1 (serpin family E member 1)
- ANXA2 (annexin A2)
- SERPINB2 (serpin family B member 2)

Gene list: Dissolution of Fibrin Clot
Link: http://www.reactome.org/PathwayBrowser/#/R-HSA-75205
